Organism: Homo sapiens
Source: Harmonizome dataset GO Cellular Component Annotations 2015
Set type: cellular component

Genes (8):
ANK1, ANK3, DMTN, EPB41, RHBG, SPTA1, SPTB, SPTBN1

Gene set: spectrin-associated cytoskeleton
The part of the cytoskeleton composed of spectrin, protein 4.1 and ankyrin. Spectrin-associated cytoskeleton is associated with the plasma membrane. (Gene Ontology, GO_0014731)
Link: http://amigo.geneontology.org/amigo/term/GO:0014731
